Gene list: decreased regulatory T cell number
Species: Mus musculus (genes given as human orthologs)
Database: Harmonizome dataset MGI Mouse Phenotype Associations 2023
Description: reduced number of the specialized subpopulation of T cells that act to suppress activation of the immune system and thus maintain immune system homeostasis and prevent pathological self-reactivity (Mammalian Phenotype Ontology, MP_0004974)
Set type: phenotype
Association: gene-phenotype associations from phenotyping studies of knockout mice
Measurement: association by various assays depending on phenotype

Genes (45):
ZAP70, IKBKG, AIRE, NFKBIA, VDR, CD40LG, THBS1, PIP4K2C, GPR15, TRIM56, IL2, LGALS9C, HLA-DQB2, MARCHF1, THEMIS, CD86, CD70, XCL2, PCLAF, MAP3K14, USP17L8, MIR155, TESPA1, ZNF335, RWDD1,
TRAF3IP3, CARD11, IL2RB, PDCD1, MYCT1, CARMIL2, BACH2, CD28, FOXP3, IER3, SIK3, NCF2, E2F1, FADS1, MIR125A, IL15, NFKB1, CD27, CD1D, GMDS
